Disease: Photoreceptor degeneration
Species: Homo sapiens
Database: DisGeNET, all sources
UMLS: C1998028
Class: Disease or Syndrome

Score 0.1 to 0.3 (1):
RHO

Score below 0.1, mostly text-mined (135):
CEP290, PDE6B, ELOVL4, AIPL1, CNTF, RPE65, CRB1, ABCA4, CRX, FGF2, GUCY2D, SERPINF1, RBP3, CCL2, PARP1, ARL2, CX3CR1, EPO, ESR1, IMPDH1, KCNJ13, NFE2L2, OTX2, RP1, RPGR,
RPE, UNC119, NR2E3, SIGMAR1, RPGRIP1, NGB, NRG4, RD3, CCR2, PRCD, AKT2, SLC25A4, ARL3, ARRB2, ADGRB1, BBS2, BBS4, BCL2, CAPN5, CA4, CACNA1F, CANX, CASP2, CD36, CHM,
CLN3, CLN5, CNGB1, CRYAB, CCN2, EDN2, ERG, EZH2, GABPA, GUCA1A, HIF1A, HMGB1, IL17A, INS, INPP5D, MAK, MAP1A, MEA1, MEF2A, RAB8A, NT5E, P2RX7, PDE6A, PLXNA2, PMM2,
POU4F1, PRKAA1, PRKAA2, PRKAB1, MAPK3, RAC1, RAF1, RNASE3, ROM1, STC1, TEAD1, TFRC, TIMP3, TULP1, TXN, TYRO3, VIM, FOXN1, DGKI, CLOCK, DNM1L, YAP1, MERTK, ARPP21, PNPLA6,
PSIP1, ATF6, TTLL5, ARL2BP, PRPF6, PRPF31, TRAPPC3, TUBGCP4, RDH8, TPPP3, CDC50A, IFT122, SPATA7, PNPLA2, CIP2A, SEMA4A, NMNAT1, LPCAT1, ASRGL1, MFRP, CCDC8, IL33, REEP6, C1QTNF5, ARAP1,
DRAM2, FAM168B, CRB2, SLC27A1, MALAT1, GDF6, MIR155, MIR183, MIR135B, H3P14
